# FBXL7

Organism: Homo sapiens
Source: miEAA, miRTarBase mature

microRNAs (30):
- hsa-miR-106a-5p
- hsa-miR-106b-5p
- hsa-miR-17-5p
- hsa-miR-20a-5p
- hsa-miR-20b-5p
- hsa-miR-219a-1-3p
- hsa-miR-302a-3p
- hsa-miR-302b-3p
- hsa-miR-302c-3p
- hsa-miR-302d-3p
- hsa-miR-302e
- hsa-miR-31-3p
- hsa-miR-372-3p
- hsa-miR-373-3p
- hsa-miR-3912-5p
- hsa-miR-518a-5p
- hsa-miR-519d-3p
- hsa-miR-520a-3p
- hsa-miR-520b-3p
- hsa-miR-520c-3p
- hsa-miR-520d-3p
- hsa-miR-520e-3p
- hsa-miR-520g-3p
- hsa-miR-520h
- hsa-miR-526b-3p
- hsa-miR-527
- hsa-miR-5579-5p
- hsa-miR-5681b
- hsa-miR-571
- hsa-miR-93-5p
